Gene list: Deafness autosomal recessive 55
Species: Homo sapiens
Database: Enrichr library Rare Diseases GeneRIF ARCHS4 Predictions
Set type: genes associated with a disease
Resource: https://www.ncbi.nlm.nih.gov/gene/about-generif

Genes (200):
DENND2B, ABR, BCL2L2, TOGARAM2, FAT2, INTU, TMEM231, EPN2, MAPK15, KYNU, CERCAM, BMPR2, LYPD3, DAAM2, AGAP1, MTSS2, MAPK4, RAB5B, TOM1L2, SFXN5, PERP, SLC22A17, GPR37L1, WDFY3, DSG3,
MYORG, PDE8B, PLXNB3, RAPGEF3, ABCA8, MTURN, CNP, LCNL1, OMG, IQCE, LRRC71, PKP1, SPTAN1, TTYH2, TG, PLEKHG5, ATP1A2, SPAG9, DSP, EFHC1, DNAJB2, DST, RGL1, AQP4, WTIP,
PITPNM3, TGM1, GPX3, KRT6B, SASH1, IL36RN, CACNA1A, SRCIN1, MUC15, SORT1, COL9A3, SEPTIN4, DUOX1, FOXE1, CLMN, MBNL2, FMNL2, S100B, MBP, ZFYVE16, CCDC40, EPHX1, NPIPA1, ABAT, PCDHGC3,
PLXNB1, AGBL2, ZNF704, PTGDS, IYD, SLC23A2, PCARE, ASPA, KNDC1, GSN, DUOXA1, PHLDB1, GPRC5B, CARNS1, CTD-2182N23.1, STARD9, SLC4A4, CLCA2, SLC27A1, C16orf89, PMP2, ST6GALNAC2, GJB6, IVL, NDRG2,
ARHGEF4, NRBP2, ARPIN, IRF6, ATP1B2, SLC25A18, ADGRG1, DDR1, ZBTB7C, DNAH7, MCF2L, PRR18, MOG, PAQR6, ITGAV, ACOT11, TMEM106B, CLN5, CELSR1, SH3PXD2A, ZBTB47, LYNX1, CLIP1, PKD1, HTRA1,
CADM4, DSC3, CERS3, SCARB2, FRMPD2, RGS12, TSHR, MAPKBP1, BAIAP3, TCTN1, TEX2, DTNA, PER3, PGLYRP3, ARNT2, CCDC187, TP53INP2, SLCO1A2, B3GAT1, SLC22A23, ARHGEF37, DNAH2, ETNPPL, KRT6A, ZCCHC24,
LGI3, SECISBP2L, PLEKHH1, PLCH2, ABCA6, BAIAP2, MARCHF10, TEF, RAP1GAP, KRT16, PLEKHB1, CC2D2A, MCF2L2, KAZN, TMT1A, TRIM29, SMOC1, KCNIP3, BBS1, GABBR1, CDK18, ALDH2, ZHX3, CDKL5, TPPP,
SCD5, ERMN, VWA3B, MAPK8IP1, ZNF750, MPDZ, MAPRE3, FHAD1, CRACDL, ARHGEF12, RP11-124L9.2, KCNJ16, PRNP, C2orf81, ABCA2, NFASC, FGF1, ZSWIM8, SLC5A5, RGS11, TPO, KRT6C, HIPK2, NUPR1, NWD1
